Snapc4 (small nuclear RNA activating complex, polypeptide 4)
Mus musculus, RegNetwork

Targets (2):
Ewsr1 Gtf2a1
